NCIH1581
Homo sapiens, Harmonizome dataset DepMap CRISPR Gene Dependency

Large Cell Lung Carcinoma cell line (Cancer Dependency Map)

Link: https://depmap.org/portal/cell_line/ACH-000015
Set type: cell line
Association: gene-cell line associations by sensitivity of cell line to gene knockdown
Measurement: relative cell proliferation

Genes (289):
CDH10, NUCB1, FGFR2, OSBPL11, FRYL, CTDSP1, KIAA1671, CHD7, TULP2, ATL3, STMN1, LMTK3, GOPC, ISL1, MFN1, SLC2A6, ASB7, SPATA46, PDE6C, CGGBP1, MAN1A2, BCL2L2, PHIP, DIAPH1, KASH5,
CABIN1, TMCC1, CAMP, AHCYL2, KYAT1, KIAA0319L, SIPA1L3, APPBP2, KRTAP6-1, RNF103, MALSU1, TUBA3E, NPC1L1, PLCD1, OR1C1, SMTN, ZNF22, RARRES1, DDR2, ZAR1, PHGDH, SLC5A6, MAPKAPK5, TCF7L2, GAS1,
CYP2A6, SMAD6, KLHDC7A, PLSCR4, FOS, ZNF155, KCNJ4, PGM5, DST, CPAP, FREM2, PDLIM4, ZNF644, ABCA5, CDHR3, GSX2, EBI3, CNTNAP1, GTPBP10, TTC22, OSBPL9, FOXK2, ZNF704, VDAC2, OR2AP1,
LAMA3, SLC16A9, SPMIP6, MGAT3, ABHD8, ELF2, TTPAL, UQCC2, RASSF4, AJAP1, APOOL, ZNF699, PSG5, EXT2, NUDT12, NABP2, ASTE1, AP3B1, PHF2, HSD17B3, CTNNB1, UQCC1, CLDN20, FZR1, ZMAT3,
MRPL52, RHO, SFT2D2, OR4C13, ITPRIP, VPS39, AVPR1A, RER1, TCAF1, NELL2, FLT3LG, REXO2, PCDHAC2, SH3GL3, TFAP2D, ANGEL1, GDF1, SIGLEC9, EXT1, TPRG1L, MTERF3, C1QTNF9, PIAS1, PCDHA13, PITX1,
PRKAB2, OR10H1, PSMD10, CAV2, COMMD5, PLEKHM2, SLC30A9, KLHL3, RHOH, SPNS1, ADAMTSL4, AMBRA1, DNM1, KRTAP21-2, TBC1D28, TFDP3, NTRK3, PTCH2, UBL7, ACTR3C, LETMD1, ARHGAP27, ARHGAP25, SOX14, KRT33A,
FAS, ZNF510, DYRK1A, UBE2J2, TM6SF2, ZNF784, PTAR1, DDI2, SDC1, CUTA, FRS2, PDHA2, HIGD2A, EXTL3, FERMT3, HOMEZ, PRDM5, IL17RA, CCDC47, ZNF414, GRSF1, KRT72, C1orf54, PGAM4, SLC25A10,
RC3H1, DUSP21, KRTAP19-8, OR6M1, ZDHHC5, COL7A1, PRDM16, XYLT2, LDB1, CD164, NFATC2IP, KRTAP13-2, ZER1, CARS2, SHROOM3, OR4X1, UBE2K, WDR4, TMCC3, DAPP1, MTERF4, SCLY, PSPC1, ST6GAL1, CHTOP,
CCR1, PCDHB5, SYNPO, NFE2L3, GTF3C6, PLSCR2, DHX30, TPSAB1, CHAMP1, OR5D16, PCDHB11, VKORC1L1, LRRCC1, ZNF689, FASTKD5, GPAT4, MARCHF6, ZNF397, P3H4, PLPPR5, PCNT, ANAPC13, CARD6, BORCS8, TWF2,
LCMT1, GRIK3, AMIGO2, HPRT1, BCL9, MRM3, ISM2, PTDSS1, EIF3L, WRAP73, FOXE1, UBE2R2, LOC391003, SMIM5, HERC3, SFRP4, PLBD2, OR2M5, DZIP1L, ZKSCAN5, DMTF1, PARP9, NDUFB11, NOSIP, ATXN7L3,
PIK3R2, CEPT1, LTF, VWA5B2, SLC22A8, IGDCC4, USP24, APBB3, DPM3, COA3, FBXL19, CNGA2, HOMER2, DNAJC13, LTAP1, ACSL3, ZEB2, FCRL3, STAG1, C6orf136, RBFA, C8G, MRPL1, NDUFA5, TRIM43,
MEN1, ZMYND8, DNAAF5, NWD1, JMJD8, COQ5, GLCE, PCED1B, WASHC2C, TRNAU1AP, VPS53, TMC2, MTMR9, SIRT6
